microRNA set: GO0032229 negative regulation of synaptic transmission gabaergic
Species: Rattus norvegicus
Database: miEAA, miRWalk GO mature

microRNAs (3):
rno-miR-150-5p rno-miR-290 rno-miR-342-3p
